microRNA set: Nfkbie
Species: Mus musculus
Database: miEAA, NPInter mature

microRNAs (3):
mmu-miR-468-3p, mmu-miR-140-3p, mmu-miR-3471
